GO term: nitric oxide transport
Species: Sus scrofa
Database: Gene Ontology annotations
Description: The directed movement of nitric oxide, nitrogen monoxide, into, out of or within a cell, or between cells, by means of some agent such as a transporter or pore.
Identifier: GO:0030185
Parent terms: is a nitrogen compound transport
Aspect: biological process
Evidence codes: IEA electronic annotation; ISS sequence or structural similarity

Genes annotated directly (2):
- AQP1 (aquaporin 1): involved in, IEA; ISS
- EDN1 (endothelin 1): involved in, IEA
